# metencephalon development

Organism: Mus musculus
Source: miEAA, miRPathDB GO Biological process mature

microRNAs (3):
- mmu-miR-369-3p
- mmu-miR-874-3p
- mmu-miR-374b-5p
